Organism: Mus musculus
Source: Gene Ontology annotations
Aspect: biological process
Evidence codes: IMP mutant phenotype

Genes annotated directly (3):
- Dhx36 (DEAH-box helicase 36): involved in, IMP PMID:22422825
- Flt1 (FMS-like tyrosine kinase 1): acts upstream of or within, IMP PMID:18772315
- Foxc1 (forkhead box C1): involved in, IMP PMID:24590069

Further genes annotated to more specific terms (3):
- Nudt21 (nudix hydrolase 21)
- Zbtb1 (zinc finger and BTB domain containing 1)
- Znhit1 (zinc finger, HIT domain containing 1)

GO term: positive regulation of hematopoietic progenitor cell differentiation
Any process that activates or increases the frequency, rate or extent of hematopoietic progenitor cell differentiation.
Identifier: GO:1901534
Synonyms: activation of haematopoietic progenitor cell differentiation; activation of haemopoietic progenitor cell differentiation; positive regulation of haematopoietic progenitor cell differentiation; positive regulation of haemopoietic progenitor cell differentiation; positive regulation of hemopoietic progenitor cell differentiation; up regulation of haematopoietic progenitor cell differentiation
Parent terms: is a positive regulation of cell differentiation; is a regulation of hematopoietic progenitor cell differentiation
Regulates: positively regulates hematopoietic progenitor cell differentiation
Child terms with annotated genes: positive regulation of hematopoietic stem cell differentiation (1); positive regulation of lymphoid progenitor cell differentiation (3)
